Organism: Homo sapiens
Source: miEAA, GO Annotations indirect mature

microRNAs (18):
- hsa-miR-1538
- hsa-miR-1908-5p
- hsa-miR-26a-5p
- hsa-miR-26b-5p
- hsa-miR-324-5p
- hsa-miR-3622b-5p
- hsa-miR-4493
- hsa-miR-4745-3p
- hsa-miR-4747-3p
- hsa-miR-4747-5p
- hsa-miR-5196-5p
- hsa-miR-555
- hsa-miR-6126
- hsa-miR-615-3p
- hsa-miR-663a
- hsa-miR-6787-5p
- hsa-miR-6820-5p
- hsa-miR-6881-5p

microRNA set: atrial cardiac muscle tissue development (GO:0003228)
